# nucleotide-excision repair factor 3 complex

Organism: Saccharomyces cerevisiae S288C
Source: Gene Ontology annotations
Aspect: cellular component
Evidence codes: IBA biological aspect of ancestor; IDA direct assay; IEA electronic annotation; IPI physical interaction

One of several protein complexes involved in nucleotide-excision repair; possesses endodeoxynuclease and DNA helicase activities. In S. cerevisiae, it is composed of Rad2p and the core TFIIH-Ssl2p complex (core TFIIH is composed of Rad3p, Tfb1p, Tfb2p, Ssl1p, Tfb4p and Tfb5p. Note that Ssl2p is also called Rad25p).

Genes annotated directly (7):
- RAD2 (ssDNA endodeoxyribonuclease RAD2): part of, IDA PMID:8855246; IBA
- SSL1 (TFIIH/NER complex subunit SSL1): part of, IDA PMID:8855246
- TFB2 (TFIIH/NER complex subunit TFB2): part of, IPI with SSL2 PMID:10681587
- SSL2 (TFIIH/NER complex ATPase/helicase subunit SSL2): part of, IDA PMID:8855246; IBA
- TFB4 (TFIIH/NER complex subunit TFB4): part of, IPI with SSL1 PMID:10681587
- RAD3 (TFIIH/NER complex ATP-dependent 5'-3' DNA helicase subunit RAD3): part of, IDA PMID:8855246; IEA
- TFB1 (TFIIH/NER complex subunit TFB1): part of, IDA PMID:8855246

Identifier: GO:0000112
Synonyms: NEF3 complex
Parent terms: is a nucleotide-excision repair complex
